GO term: cyclin-dependent protein serine/threonine kinase regulator activity
Species: Mus musculus
Database: Gene Ontology annotations
Description: Modulates the activity of a cyclin-dependent protein serine/threonine kinase, enzymes of the protein kinase family that are regulated through association with cyclins and other proteins.
Identifier: GO:0016538
Parent terms: is a cyclin-dependent protein kinase regulator activity
Child terms with annotated genes: cyclin-dependent protein serine/threonine kinase inhibitor activity (13); cyclin-dependent protein serine/threonine kinase activator activity (15)
Aspect: molecular function
Evidence codes: IBA biological aspect of ancestor; IDA direct assay; IEA electronic annotation; ISO sequence orthology; ISS sequence or structural similarity

Genes annotated directly (10):
- Ccnc (cyclin C): enables, IEA; IBA; ISO
- Ccny (cyclin Y): enables, ISS; IEA; ISO
- Sap30bp (SAP30 binding protein): enables, ISS; IEA; ISO
- Ccnd1 (cyclin D1): enables, IDA PMID:12502791; IBA
- Ccni (cyclin I): enables, IBA; ISS PMID:11054536
- Ccna2 (cyclin A2): enables, IEA; ISS; IBA; ISO
- Ccne2 (cyclin E2): enables, IDA PMID:9840927; IBA; IEA
- Ccnl1 (cyclin L1): enables, IEA; IBA; ISO
- Ccne1 (cyclin E1): enables, IDA PMID:12970171; IBA; IEA
- Ccnl2 (cyclin L2): enables, IEA; IBA; ISO

Genes annotated directly: enables, IBA (11):
- Ccna1 (cyclin A1)
- Ccnd3 (cyclin D3)
- Ccnb3 (cyclin B3)
- Ccnj (cyclin J)
- Cnppd1 (cyclin Pas1/PHO80 domain containing 1)
- Ccnjl (cyclin J-like)
- Ccng2 (cyclin G2)
- Ccno (cyclin O)
- Ccnf (cyclin F)
- Ccng1 (cyclin G1)
- Ccnd2 (cyclin D2)

Genes annotated directly: enables, IEA (6):
Ccnt2, Cks1brt, Cks2, Cks1b, Ccnt1, Ccnk

Genes annotated directly: enables, IEA; IBA (4):
- Ccnb1 (cyclin B1)
- Ccnb2 (cyclin B2)
- Ccnh (cyclin H)
- Ccnq (cyclin Q)

Further genes annotated to more specific terms (18):
Hexim1, Cdkn2c, Cdkn2a, Cdkn1c, Ccnyl1, Cdkn2d, Cdk5r2, Inca1, Kat2b, Cdk5r1, Casp3, Mnat1, Cdkn1b, Ankrd42, Hexim2, Tex24, Cdkn1a, Cdkn2b
